# EIF2S2

Organism: Homo sapiens
Source: Enrichr library huMAP
Set type: proteins that physically interact with the named protein or belong to its complex
Resource: http://proteincomplexes.org/

Genes (9):
DDX17, EIF2S3, MCM2, PRPF19, PRPF40A, PRPF8, SF3A1, SF3A3, U2SURP
